Organism: Nakaseomyces glabratus CBS 138
Source: Gene Ontology annotations
Aspect: cellular component
Evidence codes: IEA electronic annotation

Genes annotated directly (1):
- CAGL0I07029g: part of, IEA

GO term: plus-end kinesin complex
Any complex that includes a dimer of molecules from the kinesin superfamily and any associated proteins, and moves towards the plus end of a microtubule.
Identifier: GO:0005873
Parent terms: is a kinesin complex
